Gene list: GOBP_COLLAGEN_FIBRIL_ORGANIZATION
Species: Homo sapiens
Database: MSigDB 2026.2.Hs, GO biological process
Description: collagen fibril organization
Exact source: GO:0030199

Members (66):
- ADAMTS12 (ADAM metallopeptidase with thrombospondin type 1 motif 12)
- ADAMTS14 (ADAM metallopeptidase with thrombospondin type 1 motif 14)
- ADAMTS19 (ADAM metallopeptidase with thrombospondin type 1 motif 19)
- ADAMTS2 (ADAM metallopeptidase with thrombospondin type 1 motif 2)
- ADAMTS3 (ADAM metallopeptidase with thrombospondin type 1 motif 3)
- ADAMTS7 (ADAM metallopeptidase with thrombospondin type 1 motif 7)
- AEBP1 (AE binding protein 1)
- ATP7A (ATPase copper transporting alpha)
- BMP1 (bone morphogenetic protein 1)
- CCN3 (cellular communication network factor 3)
- CHADL (chondroadherin like)
- COL11A1 (collagen type XI alpha 1 chain)
- COL11A2 (collagen type XI alpha 2 chain)
- COL12A1 (collagen type XII alpha 1 chain)
- COL14A1 (collagen type XIV alpha 1 chain)
- COL1A1 (collagen type I alpha 1 chain)
- COL1A2 (collagen type I alpha 2 chain)
- COL28A1 (collagen type XXVIII alpha 1 chain)
- COL2A1 (collagen type II alpha 1 chain)
- COL3A1 (collagen type III alpha 1 chain)
- COL4A1 (collagen type IV alpha 1 chain)
- COL4A2 (collagen type IV alpha 2 chain)
- COL4A3 (collagen type IV alpha 3 chain)
- COL4A4 (collagen type IV alpha 4 chain)
- COL4A5 (collagen type IV alpha 5 chain)
- COL4A6 (collagen type IV alpha 6 chain)
- COL5A1 (collagen type V alpha 1 chain)
- COL5A2 (collagen type V alpha 2 chain)
- COL5A3 (collagen type V alpha 3 chain)
- COL7A1 (collagen type VII alpha 1 chain)
- COLGALT1 (collagen beta(1-O)galactosyltransferase 1)
- COLGALT2 (collagen beta(1-O)galactosyltransferase 2)
- COMP (cartilage oligomeric matrix protein)
- CRTAP (cartilage associated protein)
- CYP1B1 (cytochrome P450 family 1 subfamily B member 1)
- DDR2 (discoidin domain receptor tyrosine kinase 2)
- DPT (dermatopontin)
- EFEMP2 (EGF-like fibulin extracellular matrix protein 2)
- EMILIN1 (elastin microfibril interfacer 1)
- FBN1 (fibrillin 1)
- FMOD (fibromodulin)
- GREM1 (gremlin 1, DAN family BMP antagonist)
- LOX (lysyl oxidase)
- LOXL1 (lysyl oxidase like 1)
- LOXL2 (lysyl oxidase like 2)
- LOXL3 (lysyl oxidase like 3)
- LOXL4 (lysyl oxidase like 4)
- LUM (lumican)
- MIR29B1 (microRNA 29b-1)
- NF1 (neurofibromin 1)
- OPTC (opticin)
- P3H4 (prolyl 3-hydroxylase family member 4 (inactive))
- P4HA1 (prolyl 4-hydroxylase subunit alpha 1)
- PLOD1 (procollagen-lysine,2-oxoglutarate 5-dioxygenase 1)
- PLOD2 (procollagen-lysine,2-oxoglutarate 5-dioxygenase 2)
- PLOD3 (procollagen-lysine,2-oxoglutarate 5-dioxygenase 3)
- PXDN (peroxidasin)
- RB1 (RB transcriptional corepressor 1)
- SCX (scleraxis bHLH transcription factor)
- SERPINF2 (serpin family F member 2)
- SERPINH1 (serpin family H member 1)
- TGFB2 (transforming growth factor beta 2)
- TGFBR1 (transforming growth factor beta receptor 1)
- TLL1 (tolloid like 1)
- TLL2 (tolloid like 2)
- TNXB (tenascin XB)
